Organism: Sus scrofa
Source: Gene Ontology annotations
Aspect: biological process
Evidence codes: IEA electronic annotation

Genes annotated directly (1):
- SLC25A17 (solute carrier family 25 member 17): involved in, IEA

Further genes annotated to more specific terms (20):
- LRRC8C (leucine rich repeat containing 8 VRAC subunit C)
- SLC25A51 (solute carrier family 25 member 51)
- SLC25A31 (solute carrier family 25 member 31)
- LRRC8E (leucine rich repeat containing 8 VRAC subunit E)
- SLC25A23 (solute carrier family 25 member 23)
- LRRC8A (leucine rich repeat containing 8 VRAC subunit A)
- SLC25A4 (solute carrier family 25 member 4)
- SHOC2 (SHOC2 leucine rich repeat scaffold protein)
- SLC17A9 (solute carrier family 17 member 9)
- SLC25A47 (solute carrier family 25 member 47)
- SLC25A33 (solute carrier family 25 member 33)
- SLC25A5 (solute carrier family 25 member 5)
- SLC25A41 (solute carrier family 25 member 41)
- LRRC8B (leucine rich repeat containing 8 VRAC subunit B)
- SLC25A32 (solute carrier family 25 member 32)
- SLC25A53 (solute carrier family 25 member 53)
- SLC25A6 (solute carrier family 25 member 6)
- SLC25A24 (solute carrier family 25 member 24)
- SLC35B2 (solute carrier family 35 member B2)
- SLC25A36 (solute carrier family 25 member 36)

GO term: nucleotide transmembrane transport
The directed movement of nucleotide across a membrane.
Identifier: GO:1901679
Synonyms: nucleotide membrane transport
Parent terms: is a nucleotide transport; is a transmembrane transport
Child terms with annotated genes: FAD transmembrane transport (2); NAD transmembrane transport (4); mitochondrial ADP transmembrane transport (5); 5'-adenylyl sulfate transmembrane transport (1); 3'-phospho-5'-adenylyl sulfate transmembrane transport (1); guanine nucleotide transmembrane transport (6); pyrimidine nucleotide import into mitochondrion (2); mitochondrial ATP transmembrane transport (7)
